# LINC02681

Organism: Homo sapiens
Source: Enrichr library lncHUB lncRNA Co-Expression
Set type: genes whose expression correlates most with the named gene across public RNA-seq samples
Resource: https://amp.pharm.mssm.edu/lnchub/

Genes (100):
ZIM3, OR1A2, LINC02914, OR8K1, OR10J5, OR2Z1, OR4D9, OR2G3, BECN2, OR4D5, EXD1, OR8H2, SLC36A3, GSTT4, ADAM30, OR2T3, OR10P1, OR12D3, SLC35G4, NEUROG1, OR2T7, OR52B2, OR10K2, OR5W2, OR2F2,
OR52A1, OR13C8, OR4D11, SPMAP1, OR51V1, OR11L1, OR2B3, OR10G3, GOLGA6C, TMEM225, OR4K14, TMPRSS12, KRTAP12-3, OR6S1, OR5BS1, SMIM36, OR10K1, TAS2R39, OR2S2, GOT1L1, NFILZ, OR6Q1, SUN5, OR1K1, ZCCHC13,
FAM236C, DEFB116, NLRP13, OR10W1, RARRES2, CATSPER4, EIF4E1B, C20orf173, DAOA, CBLL2, OR6Y1, OR2T34, OR5C1, OR1N2, CCT8L2, KRT9, OR4X1, GCM2, KRTAP6-3, CLEC4F, DUSP21, OR4C12, SLC35G3, FBXW12, PRAMEF18,
TRIM75, OR9Q2, TEKTL1, OR2T27, FAM47B, PLA2G2C, OR9Q1, OR4K2, OR6K6, OR8B12, OR10C1, PROP1, OR2B11, LBX1, OR4C5, FAM221B, TEX54, TAAR5, CD160, OR1A1, OR2AT4, WNT6, PRR23B, OR2M7, GLT6D1
